Organism: Homo sapiens
Source: miEAA, MNDR precursor

microRNAs (1):
- hsa-mir-210

microRNA set: Leishmaniasis
